Transcription factor: GTF2IRD2 (GTF2I repeat domain containing 2)
Species: Homo sapiens
Database: ChEA3 tissue library, pancreas
Content: genes co-expressed with the factor in samples of this tissue

Co-expressed genes (300):
IGHVII-30-43, SLC35E3, ZNF556, PIGL, ZNF506, TRIM73, CHST12, ZNF383, RPS6KA5, CA5A, CCDC122, HINFP, SCAND2P, TSPAN10, BORCS8, USHBP1, CFAP74, FAM221A, ZBTB8B, LRRC57, C5AR2, CFLAR, AP4S1, C4orf36, ZNF665,
NOPCHAP1, GABPB2, FAM227A, SAG, AC017081.1, AC017081.3, RPAP2, ZNF793, ASB3, C2orf92, CRYBB2P1, KIAA1328, TMEM266, CATSPERG, ASTN2, ADGRD2, SPN, ZNF814, FRK, NANOG, DACT3, KIF6, ZNF791, ZNF26, CCDC30,
C2orf81, NIBAN3, ZNF70, ZNF891, TCF23, TMEM182, GK5, CSPG4P12, USP8, ZNF611, ZNF8, PEX26, KPNA5, PABIR3, TMEM212, ODF2L, TIMM23B, RNASE10, OPA3, ZBTB8A, PPP5D1P, TMEM45A, RP11-307A17.2, ZNF37BP, GOLGA2P5,
ZNF385C, ZNF765, RASEF, GNRHR2, BLOC1S6, ZNF713, CCL16, SLC25A16, SFT2D2, RAD51D, PLEKHD1, NADSYN1, CYP4F8, STRC, EPB41L4A, MPV17L, HLA-DQA1, SLC2A11, ACOT11, CFAP69, AC004813.1, FCAR, TBC1D8B, EFCAB6, ZNF101,
TMEM192, HEMK1, INPP5B, IL12RB1, MIPOL1, HERC2P9, SFXN2, SULT1B1, ADAM32, MRNIP, FAM228B, PCDHGA6, HTN1, N4BP2L2, TSLIG3C, MORC4, EFHC1, RP11-111M22.2, CATSPER2, DMAC2L, MYO15A, INTU, OPHN1, GRM6, PXMP4,
HAMP, RPS6KL1, CLK3, ALPK1, MYLK3, FBXW12, ZNF785, NRDE2, HERC2P8, MRPS17P1, CLN5, FTO, CACNB4, PDE6A, RP11-124L9.2, GOSR1, WDPCP, TRMT9B, RP11-286N22.8, CICP27, C2CD3, PEAK1, DNAAF1, AF111168.1, FBXO15,
AL136097.1, DRAXIN, HELB, KCTD19, CRX, SEPTIN7P2, FAM241A, PINLYP, YIPF4, CYSLTR1, ORC4, ZNF37A, CFAP97D1, ZNF471, GTF2IRD2B, RDH16, GYG2P1, PSPN, ALOX12P2, PARP15, HERC2P5, PRSS27, ACSF3, RP11-583F2.1, MORN3,
MTRFR, ZC3H12D, GFOD2, ZNF7, RNFT2, CTD-3088G3.8, ADAMTSL3, DNAH17, KLHL33, CDKL5, RILPL1, SLC9A4, ORAI2, SYNPO2L, SIGLEC10, OR7D2, ARSG, C15orf40, SMG1P7, GSG1, ASPA, MS4A4E, WFDC1, KCNG4, ARHGAP22,
SLC26A8, STARD9, FER1L5, SLC25A45, AMDHD1, FSIP2, AL354822.1, KIR3DX1, ARL17A, LINC02210, CASP16P, ZNF347, TRPV3, SZT2, SFXN5, AC073333.1, HYKK, ZNF527, SLC27A5, UBAP1L, TSEN2, ZNF562, LDHAL6CP, ZNF445, KCNE1,
COLEC12, KRT42P, METTL21A, ZNF19, NPFFR1, AC073065.3, GTF2IP7, CROCCP3, MROH7, DRC8, CYP1A2, RP11-153M7.3, GPR155, XPNPEP3, C12orf76, ZSCAN30, WDR31, PRSS40A, OLA1P3, WDR97, MTO1, ZNF829, TIGD1, SLC22A20P, NMNAT1,
RP5-1000K24.2, AGO3, PCDHA4, GATAD1, LTO1, DDHD1, CHRNA7, EPPIN, DDX19A, ZNF519, TMEM116, CCDC169, MAPKAPK5, HTRA4, SPRYD4, MYCBPAP, SPEF2, GLIPR1L2, RBM28, ACBD7, KYNU, POTEC, POLR2J2, ATP9B, ELMOD3,
RP3-449O17.1, GSTM2, ZNF557, RP11-551L14.4, ABCC9, CTCFL, SLC24A4, KIN, LINC02898, CHRNB4, CTC-281F24.3, ZNF233, PUS7L, INO80C, XKR9, CEACAM22P, SLC13A4, RNF115, DUSP18, WTIP, ZNF440, ATP1A4, SLC1A6, LRIG2, TMC2
